# PMC7472860-mmc1.xlsx-Table_B-P53_BPM_TP53

Organism: Homo sapiens
Source: Harmonizome dataset Rummagene Transcription Factor Associations 2026
Set type: transcription factor
Association: gene-transcription factor associations from automated text-mining of biomedical literature
Measurement: association by text-mining

Genes (16):
JAG2, RETSAT, EPHA2, AK1, SERPINB5, SLC3A2, HRAS, RRP8, RRAD, BAK1, OSGIN1, AEN, CDH13, ZMAT3, SFN, PPM1D

Study: PMC7472860
